Gene list: Niflumic Acid
Species: Homo sapiens
Database: Enrichr library MAGMA Drugs and Diseases
Set type: genes mapped to variants associated with a trait
Resource: https://github.com/nybell/drugsets/tree/main/DATA/GENESETS

Genes (10):
- ANO1 (anoctamin 1)
- CLCN1 (chloride voltage-gated channel 1)
- CLCNKA (chloride voltage-gated channel Ka)
- CLCNKB (chloride voltage-gated channel Kb)
- KCNQ1 (potassium voltage-gated channel subfamily Q member 1)
- PLA2G1B (phospholipase A2 group IB)
- PLA2G4A (phospholipase A2 group IVA)
- PTGS1 (prostaglandin-endoperoxide synthase 1)
- PTGS2 (prostaglandin-endoperoxide synthase 2)
- UGT1A9 (UDP glucuronosyltransferase family 1 member A9)
